Organism: Sus scrofa
Source: Gene Ontology annotations
Aspect: molecular function
Evidence codes: IEA electronic annotation

Genes annotated directly (2):
- KDSR (3-ketodihydrosphingosine reductase): enables, IEA
- NEDD4 (NEDD4 E3 ubiquitin protein ligase): enables, IEA

Further genes annotated to more specific terms (22):
WNK2, PCSK9, TNNI3, TMC7, SCN3B, NEDD4L, SCN1B, WNK4, STOML3, CFTR, COMMD1, LYNX1, PACSIN3, WNK1, FKBP1B, MCUB, ENSA, LAMP1, ITPR1, LAMP2, WNK3, STOM

GO term: channel inhibitor activity
Binds to and stops, prevents, or reduces the activity of a channel.
Identifier: GO:0016248
Parent terms: is a channel regulator activity; is a transporter inhibitor activity
Child terms with annotated genes: ion channel inhibitor activity (23)
